Gene list: BL2769 (PRMT2)
Species: Homo sapiens
Database: Harmonizome dataset NURSA Protein Complexes
Set type: protein complex
Association: protein-protein complex associations by identification of protein in complex recovered using IP-MS
Measurement: protein complex by immuno-precipitation followed by mass spectrometry

Genes (236):
LMNB2, KLF5, PARP1, KHSRP, SMARCAD1, RASEF, RPL13, KIF2C, SNRNP200, BLM, NIBAN2, HNRNPK, DDX3X, HSPA5, POLR1A, CCT3, TOP2B, NPAT, SEPTIN9, TUBB2A, OTOF, CHTF18, EIF4A1, RPRD2, POLR1B,
NCOR1, PUM1, PRPF19, KPNB1, DDX17, DDX52, SLTM, SF3B2, HDAC1, KIF20A, NAT10, SMAD3, ARR3, CCT5, DIAPH3, SMAD9, GCN1, DDX3Y, HSPA1L, RANGAP1, PRPF8, RBM17, NACC1, DDX56, WRNIP1,
EXOSC4, NOLC1, KIFC1, HSP90AA1, RFC4, POLR2E, TUBB4B, CKAP5, STK25, MLH1, DFFB, CLIP1, HSP90AB1, HSPA1B, NUMA1, HNRNPM, NRF1, QKI, EEF1A2, UBA52, NUP93, SLX9, MEF2D, TUBB6, XRCC5,
SH3GL1, SLC66A2, RFC5, MAD1L1, CCT8, RPL7A, RPL10A, HSPE1, ARHGEF2, BACH1, C4B, TOP1, ACTG2, RPL17, PIAS2, CLASP2, LRRC40, CHD5, DDX19A, NOP56, DFFA, NMNAT1, PATL1, RBM28, GATAD2B,
TCOF1, TUBA3E, RBM25, HSPA6, EPB41L2, PRPF40A, WIZ, RPL14, EEF1A1, NOSIP, CNOT1, PICALM, DDX41, BUD13, POLDIP3, PLEKHG4B, SOWAHA, RIF1, EEF1G, CRMP1, TOP2A, TUBA1C, CCT7, FUBP1, SMARCA4,
ESRP2, SAMD1, RUVBL2, MAGED2, RPL4, RACGAP1, DSP, ABCF1, GZMA, COIL, KPNA1, RFC3, HDLBP, RPS6KB2, MKI67, PRDX1, SFPQ, SMARCE1, NUCLEOLIN, CPAP, TUBB, EIF3D, ZNF524, CACYBP, MVP,
PCBP2, EIF4A3, RPLP0, HSPA2, TONSL, CLIP2, MATR3, PTBP1, DDX39A, ANLN, PDCD10, REDIC1, MTHFD1L, KIF23, CCT4, MDC1, HNRNPH1, PCBP1, KHDRBS1, POLR1C, HNRNPU, RPS8, RBM39, TNN, KIF4B,
RAVER1, TRIP13, GTF3C4, NKRF, LMNA, CPD, MAPRE1, HSPA8, CHD8, HLTF, QSER1, PCBP3, RPL11, EIF4A2, ELOA, ZNF346, TMPO, FHL3, DCD, LIG3, PDXDC1, WTAP, EIF4G1, PFKP, IQGAP1,
RAD50, ETS2, FLYWCH1, NOP58, RUVBL1, SMC4, NFIA, DDX46, RFC1, SERPINC1, DNM2, INTS1, VIM, CBX8, CCT2, ARFGAP2, MSH6, CNOT9, SMC3, SMARCA5, GTF2I, MED30, ALYREF, HCFC1, PRKAR2A,
POLR1E, TUBAL3, NCAPG, SEPTIN10, SMARCC2, TUBB7P, SH3GLB2, MSH2, NIFK, GATAD2A, PLOD3
